repeatcontaining
Homo sapiens, Harmonizome dataset GeneRIF Biological Term Annotations

Set type: biological term
Association: gene-biological term associations from literature-supported statements describing functions of genes
Measurement: association by literature curation

Genes (31):
TRB, CDC34, LRWD1, FANCM, AKT1, LBR, PDCD4, COP1, SGTA, WDR1, KCNMB2, NUP62, FANCG, FAF1, SMG6, KCNMB4, LGR5, NUP214, TAF6, TERT, FUS, TERF2, XPO1, TAF9, NUP98,
TAF5, RANBP2, BTRC, NFKB2, KANK1, SMURF1
